Analgesic Overuse Headache
Homo sapiens, Enrichr library DisGeNET

Set type: genes associated with a disease
Resource: https://www.disgenet.org

Genes (10):
HDAC3, COMT, DRD2, ACE, BDNF, RAMP1, HTR1A, SLC1A2, HTR1F, SLC6A4
